Organism: Drosophila melanogaster
Source: Gene Ontology annotations
Aspect: biological process
Evidence codes: IMP mutant phenotype

Genes annotated directly (1):
- spas (spastin): involved in, IMP PMID:25875445

Further genes annotated to more specific terms (21):
schlank, Cds, Cnep1r2, Ptth, Spt-I, iPLA2-VIA, Dd, Nprl3, Lsd-1, elm, Fdx2, Akh, Pex3, fh, foxo, Nprl2, ouib, Fdx1, eIF4EHP, PIP5K59B, SCAP

GO term: positive regulation of lipid metabolic process
Any process that activates or increases the frequency, rate or extent of the chemical reactions and pathways involving lipids.
Identifier: GO:0045834
Synonyms: positive regulation of lipid metabolism; up regulation of lipid metabolic process; up-regulation of lipid metabolic process; upregulation of lipid metabolic process
Parent terms: is a positive regulation of metabolic process; is a regulation of lipid metabolic process
Regulates: positively regulates lipid metabolic process
Child terms with annotated genes: positive regulation of steroid metabolic process (7); positive regulation of lipid biosynthetic process (16); positive regulation of lipid catabolic process (5); positive regulation of triglyceride metabolic process (7); positive regulation of phospholipid metabolic process (3)
